Organism: Rattus norvegicus
Source: Rat Genome Database disease ontology annotations
Evidence codes: ISO sequence orthology

Genes annotated directly (1):
- Shh (sonic hedgehog signaling molecule): ISO PMID:24524909

Disease: Persistent Cloaca
Developmental anomaly in which the vagina, bladder, and rectum fuse resulting in a common channel. (HP)
Identifier: DOID:9005351
Synonyms: anal and urogenital canal fusion; anal fusion; cloaca malformation
Parent terms: is a Anorectal Malformations
